Organism: Homo sapiens
Source: Enrichr library Jensen COMPARTMENTS
Set type: proteins located in a subcellular compartment
Resource: http://compartments.jensenlab.org/

Genes (48):
- CDC45 (cell division cycle 45)
- CHEK1 (checkpoint kinase 1)
- CHRAC1 (chromatin accessibility complex subunit 1)
- DMAP1 (DNA methyltransferase 1 associated protein 1)
- DNMT1 (DNA methyltransferase 1)
- GINS2 (GINS complex subunit 2)
- GINS4 (GINS complex subunit 4)
- H2AX (H2A.X variant histone)
- MCM10 (minichromosome maintenance 10 replication initiation factor)
- MCM3 (minichromosome maintenance complex component 3)
- MMS22L (MMS22 like, DNA repair protein)
- NBN (nibrin)
- PCNA (proliferating cell nuclear antigen)
- POLA1 (DNA polymerase alpha 1, catalytic subunit)
- POLA2 (DNA polymerase alpha 2, accessory subunit)
- POLD1 (DNA polymerase delta 1, catalytic subunit)
- POLD3 (DNA polymerase delta 3, accessory subunit)
- POLD4 (DNA polymerase delta 4, accessory subunit)
- POLE (DNA polymerase epsilon, catalytic subunit)
- POLE2 (DNA polymerase epsilon 2, accessory subunit)
- POLE3 (DNA polymerase epsilon 3, accessory subunit)
- POLE4 (DNA polymerase epsilon 4, accessory subunit)
- PRIM1 (DNA primase subunit 1)
- PURA (purine rich element binding protein A)
- PURB (purine rich element binding protein B)
- RAD18 (RAD18 E3 ubiquitin protein ligase)
- RAD51B (RAD51 paralog B)
- RAD51C (RAD51 paralog C)
- RAD51D (RAD51 paralog D)
- RFC1 (replication factor C subunit 1)
- RFC2 (replication factor C subunit 2)
- RFC3 (replication factor C subunit 3)
- RFC4 (replication factor C subunit 4)
- RFC5 (replication factor C subunit 5)
- RPA1 (replication protein A1)
- RPA2 (replication protein A2)
- RPA3 (replication protein A3)
- RPA4 (replication protein A4)
- SMARCAD1 (SNF2 related chromatin remodeling ATPase with DExD box 1)
- TIPIN (TIMELESS interacting protein)
- TONSL (tonsoku like, DNA repair protein)
- TOP1 (DNA topoisomerase I)
- TP53 (tumor protein p53)
- UBE2B (ubiquitin conjugating enzyme E2 B)
- XRCC2 (X-ray repair cross complementing 2)
- XRCC3 (X-ray repair cross complementing 3)
- ZMIZ2 (zinc finger MIZ-type containing 2)
- ZRANB3 (zinc finger RANBP2-type containing 3)

Set: Replication fork
